# short-chain fatty acid metabolic process

Organism: Arabidopsis thaliana
Source: Gene Ontology annotations
Aspect: biological process
Evidence codes: TAS traceable author statement

The chemical reactions and pathways involving a short-chain fatty acid. A short-chain fatty acid has an aliphatic tail containing fewer than 6 carbons.

Genes annotated directly (1):
- ACX4 (acyl-CoA oxidase 4): acts upstream of or within, TAS PMID:15743450

Further genes annotated to more specific terms (2):
AAE11, AAE7

Identifier: GO:0046459
Synonyms: short-chain fatty acid metabolism
Parent terms: is a fatty acid metabolic process
Child terms with annotated genes: butyrate metabolic process (2)
